Organism: Drosophila melanogaster
Source: FlyBase phenotype annotations (phenotypic class, or the anatomical structure affected)
Aspect: phenotypic class

Genes whose perturbation gives this phenotype (4):
- ecd (ecdysoneless): ecd<1> (somatic clone - tissue specific, third instar larval stage, heat sensitive) PMID:33444449
- tra (transformer): tra<F.K-IN> (adult stage, male, somatic clone - tissue specific) PMID:39138201
- scat (scattered): scat<Δ244> (adult stage, female) PMID:34712272; scat<Δ312> (adult stage, female) PMID:34712272
- shv (shriveled): shv<1> (adult stage) PMID:27191715

Phenotype: atrophy
Phenotype that is a decrease in size of an initially normally sized organ or tissue due to wasting away of cells.
Identifier: FBcv:0000719
Parent terms: is a decreased size
